Organism: Mus musculus
Source: miEAA, miRBase Seed family mature

microRNAs (1):
- mmu-miR-125a-3p

microRNA set: CAGGUGA
